LINC01451 (Homo sapiens): relations recorded in curated interaction databases

LINC01451 interacts with PLEKHA4 (BioGRID) [PMID 31091453].